# exosome (RNase complex)

Organism: Homo sapiens
Source: Gene Ontology annotations
Aspect: cellular component
Evidence codes: IBA biological aspect of ancestor; IDA direct assay; IEA electronic annotation; NAS non-traceable author statement; TAS traceable author statement

A ribonuclease complex that has 3-prime to 5-prime exoribonuclease activity and possibly endoribonuclease activity, producing 5-prime-phosphomonoesters. Participates in a multitude of cellular RNA processing and degradation events preventing nuclear export and/or translation of aberrant RNAs. Restricted to processing linear and circular single-stranded RNAs (ssRNA) only. RNAs with complex secondary structures may have to be unwound or pre-processed by co-factors prior to entering the complex, esp if the 3-prime end is structured.

Genes annotated directly (16):
- C1D (C1D nuclear receptor corepressor): part of, IBA
- DIS3 (DIS3 exosome endoribonuclease and 3'-5' exoribonuclease): part of, NAS PMID:20531386; TAS PMID:9562621
- DIS3L (DIS3 like exosome 3'-5' exoribonuclease): part of, IEA
- EXOSC1 (exosome component 1): part of, NAS PMID:11812149; NAS PMID:20531386; IDA PMID:20531389; IEA
- EXOSC10 (exosome component 10): part of, IDA PMID:20531389
- EXOSC2 (exosome component 2): part of, IDA PMID:12419256; NAS PMID:20531386; IDA PMID:20531389; IEA
- EXOSC3 (exosome component 3): part of, NAS PMID:20531386; IDA PMID:20531389; IEA
- EXOSC4 (exosome component 4): part of, NAS PMID:20531386; IDA PMID:20531389
- EXOSC5 (exosome component 5): part of, NAS PMID:20531386; IDA PMID:20531389
- EXOSC6 (exosome component 6): part of, NAS PMID:20531386; IDA PMID:20531389
- EXOSC7 (exosome component 7): part of, TAS PMID:11849973; NAS PMID:20531386; IDA PMID:20531389
- EXOSC8 (exosome component 8): part of, NAS PMID:20531386; IDA PMID:20531389; IEA
- EXOSC9 (exosome component 9): part of, NAS PMID:20531386; IDA PMID:20531389; IEA
- KHSRP (KH-type splicing regulatory protein): colocalizes with, NAS PMID:16126846
- MPHOSPH6 (M-phase phosphoprotein 6): colocalizes with, IDA PMID:11719186 | part of, IDA PMID:20531389
- MTREX (Mtr4 exosome RNA helicase): colocalizes with, IDA PMID:11719186

Shown not to apply (1):
- ZFP36 (ZFP36 zinc finger CCCH-type): colocalizes with, IDA PMID:11719186

Further genes annotated to more specific terms (4):
CARHSP1, WDR74, NVL, GTPBP1

Identifier: GO:0000178
Synonyms: exosome (ribonucleasease complex); exosome multienzyme ribonuclease complex
Parent terms: is a exoribonuclease complex; part of intracellular anatomical structure
Child terms with annotated genes: nuclear exosome (RNase complex) (16); cytoplasmic exosome (RNase complex) (14)
